Organism: Homo sapiens
Source: Human Phenotype Ontology gene annotations

Genes with this phenotype in their diseases (33):
- SLC39A14 (solute carrier family 39 member 14): hyperostosis cranialis interna (OMIM:144755, very rare)
- PTPN22 (protein tyrosine phosphatase non-receptor type 22): Vogt-Koyanagi-Harada disease (ORPHA:3437, occasional)
- MYOC (myocilin): Congenital glaucoma (ORPHA:98976, frequent)
- ATOH7 (atonal bHLH transcription factor 7): Persistent hyperplastic primary vitreous (ORPHA:91495, occasional)
- SEMA4A (semaphorin 4A): cone-rod dystrophy 10 (OMIM:610283)
- LRP1 (LDL receptor related protein 1): keratosis pilaris atrophicans (OMIM:604093)
- GNAQ (G protein subunit alpha q): Sturge-Weber syndrome (ORPHA:3205, occasional)
- PARN (poly(A)-specific ribonuclease): dyskeratosis congenita, autosomal recessive 6 (OMIM:616353, 1/4)
- TINF2 (TERF1 interacting nuclear factor 2): dyskeratosis congenita, autosomal dominant 3 (OMIM:613990, 7/14)
- FGFR2 (fibroblast growth factor receptor 2): Lacrimoauriculodentodigital syndrome (ORPHA:2363, frequent)
- KRT3 (keratin 3): corneal dystrophy, Meesmann, 2 (OMIM:618767)
- HLA-DRB1 (major histocompatibility complex, class II, DR beta 1): sarcoidosis (OMIM:181000); Vogt-Koyanagi-Harada disease (ORPHA:3437, occasional)
- DKC1 (dyskerin pseudouridine synthase 1): dyskeratosis congenita, X-linked (OMIM:305000)
- TACSTD2 (tumor associated calcium signal transducer 2): Gelatinous drop-like corneal dystrophy (ORPHA:98957, frequent)
- COL17A1 (collagen type XVII alpha 1 chain): Epithelial recurrent erosion dystrophy (ORPHA:293381, occasional); epithelial recurrent erosion dystrophy (OMIM:122400)
- TYMS (thymidylate synthetase): digenic dyskeratosis congenita (OMIM:620040, 1/10)
- PRNP (prion protein (Kanno blood group)): Fatal familial insomnia (ORPHA:466, frequent)
- LTBP2 (latent transforming growth factor beta binding protein 2): Congenital glaucoma (ORPHA:98976, frequent)
- TEK (TEK receptor tyrosine kinase): Congenital glaucoma (ORPHA:98976, frequent)
- FGFR3 (fibroblast growth factor receptor 3): Lacrimoauriculodentodigital syndrome (ORPHA:2363, frequent)
- NLRP3 (NLR family pyrin domain containing 3): keratitis fugax hereditaria (OMIM:148200)
- NHP2 (NHP2 ribonucleoprotein): dyskeratosis congenita, autosomal recessive 1 (OMIM:224230)
- SREBF1 (sterol regulatory element binding transcription factor 1): hereditary mucoepithelial dysplasia (OMIM:158310)
- SDHD (succinate dehydrogenase complex subunit D): Carcinoid syndrome (ORPHA:100093, occasional)
- KRT12 (keratin 12): corneal dystrophy, Meesmann, 1 (OMIM:122100)
- NDP (norrin cystine knot growth factor NDP): Persistent hyperplastic primary vitreous (ORPHA:91495, occasional)
- OVOL2 (ovo like zinc finger 2): posterior polymorphous corneal dystrophy 1 (OMIM:122000)
- CYP1B1 (cytochrome P450 family 1 subfamily B member 1): Congenital glaucoma (ORPHA:98976, frequent)
- NOP10 (NOP10 ribonucleoprotein): dyskeratosis congenita, autosomal recessive 1 (OMIM:224230)
- IGSF3 (immunoglobulin superfamily member 3): familial congenital nasolacrimal duct obstruction (OMIM:149700, 4/4)
- FZD4 (frizzled class receptor 4): Persistent hyperplastic primary vitreous (ORPHA:91495, occasional)
- FGF10 (fibroblast growth factor 10): Lacrimoauriculodentodigital syndrome (ORPHA:2363, frequent)
- FAS (Fas cell surface death receptor): Vogt-Koyanagi-Harada disease (ORPHA:3437, occasional)

Phenotype: Epiphora
Abnormally increased lacrimation, that is, excessive tearing (watering eye).
Identifier: HP:0009926
Synonyms: Increased lacrimation; Increased tears; Tearing; Watery eyes
Parent terms: is a Lacrimation abnormality
